# Oligodendrocyte, Spinal cord

Organism: Homo sapiens
Source: CellMarker 2.0
Tissue: Spinal cord
Condition: normal

Marker genes (2):
- SOX10 (SRY-box transcription factor 10): experiment (PMID 34605607)
- PDGFRA (platelet derived growth factor receptor alpha): experiment (PMID 34605607)

Cell Ontology: CL:0000128
Papers: Single-cell analysis reveals dynamic changes of neural cells in developing human spinal cord. EMBO reports 2021 (PMID 34605607)
